Organism: Homo sapiens
Source: Comparative Toxicogenomics Database

Marker or mechanism genes (4):
- GNAS (GNAS complex locus): PMID 11254676
- GPR101 (G protein-coupled receptor 101): OMIM 300943
- GH1 (growth hormone 1): PMID 1611713, 2042694
- PRL (prolactin): PMID 2042694

Disease: Growth Hormone-Secreting Pituitary Adenoma
Identifier: MESH:D049912
